ARMCX3 (Homo sapiens): relations recorded in curated interaction databases

ARMCX3 interacts with AAR2 (BioGRID) [PMID 28515276]; ACIN1 (BioGRID) [PMID 22939629]; ADAMTS13 (BioGRID) [PMID 33961781]; AKAP1 (BioGRID) [PMID 34079125]; AMY1A (BioGRID) [PMID 33961781]; AMY1B (BioGRID) [PMID 33961781]; AMY1C (BioGRID) [PMID 33961781]; ANKRD50 (BioGRID) [PMID 33961781]; APP (BioGRID) [PMID 21832049]; ARL10 (BioGRID) [PMID 35844135]; ATP1A1 (BioGRID) [PMID 31536960]; ATP2A1 (BioGRID) [PMID 33961781]; ATP2A3 (BioGRID) [PMID 33961781]; ATP5F1B (BioGRID) [PMID 31536960]; ATP6V1A (BioGRID) [PMID 31536960]; BCAR1 (BioGRID) [PMID 22863883]; BCKDHA (BioGRID) [PMID 31536960]; BRAF (IntAct/BioGRID) [PMID 28514442, 33961781]; C1QBP (BioGRID) [PMID 31536960]; C2CD4B (BioGRID) [PMID 33961781]; CANX (BioGRID) [PMID 31536960]; CCDC59 (IntAct/BioGRID) [PMID 28514442, 33961781]; CFTR (IntAct) [PMID 36012204]; CKAP4 (BioGRID) [PMID 31536960]; CLEC16A (BioGRID) [PMID 36538041].
ARMCX3 interacts with CLEC2B (BioGRID) [PMID 33961781]; CLTC (IntAct/BioGRID/HPRD) [PMID 16169070]; CSNK2A1 (IntAct/BioGRID) [PMID 22113938]; CYC1 (BioGRID) [PMID 31536960]; DCAF4 (BioGRID) [PMID 37689310]; DONSON (BioGRID) [PMID 28191891]; EEF1B2 (BioGRID) [PMID 31536960]; EHHADH (IntAct/BioGRID) [PMID 32296183]; EMC1 (BioGRID) [PMID 31536960]; EPDR1 (BioGRID) [PMID 33961781]; ESR1 (BioGRID) [PMID 33731348]; ESR2 (BioGRID) [PMID 29509190]; ESYT1 (BioGRID) [PMID 31536960]; EZH2 (BioGRID) [PMID 27634302]; FAM177A1 (BioGRID) [PMID 26186194]; FAM25A (BioGRID) [PMID 32296183]; FAM25C (IntAct/BioGRID) [PMID 32296183]; FAM25G (BioGRID) [PMID 32296183]; FBL (IntAct/BioGRID) [PMID 26186194, 28514442]; FIS1 (BioGRID) [PMID 32877691]; GANAB (BioGRID) [PMID 22863883]; GNAS (BioGRID) [PMID 26186194, 33961781]; GNAT2 (BioGRID) [PMID 26186194]; GPN1 (BioGRID) [PMID 17643375]; HAUS2 (BioGRID) [PMID 23443559].
ARMCX3 interacts with HCCS (IntAct/BioGRID) [PMID 26186194, 28514442, 33961781]; HMOX2 (BioGRID) [PMID 31536960]; HSCB (IntAct/BioGRID) [PMID 28380382]; HYOU1 (BioGRID) [PMID 22863883]; IMMT (IntAct/BioGRID/HPRD) [PMID 16169070]; IPO5 (BioGRID) [PMID 33961781, 35271311]; JCHAIN (BioGRID) [PMID 33961781]; KCNE3 (BioGRID) [PMID 33961781]; KIAA1549 (BioGRID) [PMID 28514442, 33961781]; KTN1 (BioGRID) [PMID 31536960]; LACTB (BioGRID) [PMID 31536960]; LMAN1 (BioGRID) [PMID 31536960]; LONP1 (BioGRID) [PMID 31536960]; LRPPRC (BioGRID) [PMID 31536960]; LRRC17 (BioGRID) [PMID 33961781]; LRRC59 (BioGRID) [PMID 31536960]; MAF1 (IntAct/BioGRID) [PMID 19060904, 26186194, 28514442, 33961781]; MEA1 (BioGRID) [PMID 33961781]; MTCH1 (BioGRID) [PMID 32877691]; MTCH2 (BioGRID) [PMID 32877691]; NDUFS1 (BioGRID) [PMID 31536960]; NDUFS3 (BioGRID) [PMID 31536960]; NDUFS5 (BioGRID) [PMID 31536960]; NDUFS7 (BioGRID) [PMID 31536960]; NDUFS8 (BioGRID) [PMID 31536960].
ARMCX3 interacts with NDUFV1 (BioGRID) [PMID 31536960]; NDUFV2 (BioGRID) [PMID 31536960]; NNT (BioGRID) [PMID 31536960]; NPM1 (BioGRID) [PMID 22863883]; OCIAD1 (BioGRID) [PMID 32877691]; OPTN (BioGRID) [PMID 31723608]; P2RX1 (IntAct/BioGRID) [PMID 28514442]; P2RX4 (BioGRID) [PMID 26186194]; P4HA1 (BioGRID) [PMID 31536960]; PACC1 (IntAct/BioGRID) [PMID 28514442, 33961781]; PCNA (IntAct) [PMID 26030842]; PDHB (BioGRID) [PMID 31536960]; PLEKHA4 (BioGRID) [PMID 31091453]; PNKD (IntAct/BioGRID) [PMID 26186194, 28514442]; POR (BioGRID) [PMID 31536960]; PRDX3 (BioGRID) [PMID 22863883]; PRKAA1 (BioGRID) [PMID 31900314]; PRKCSH (BioGRID) [PMID 22863883]; PRKN (BioGRID) [PMID 35256949]; PTEN (BioGRID) [PMID 31685992]; PTGER3 (BioGRID) [PMID 26186194]; PTPN7 (BioGRID) [PMID 28675297]; RAB7A (BioGRID) [PMID 34432599]; RAC2 (BioGRID) [PMID 31871319]; RAC3 (BioGRID) [PMID 31871319].
ARMCX3 interacts with RANBP1 (BioGRID) [PMID 35271311]; RANBP6 (IntAct/BioGRID) [PMID 28514442, 33961781, 35271311]; RARA (BioGRID) [PMID 22863883]; RCN2 (BioGRID) [PMID 31536960]; RECQL4 (BioGRID) [PMID 29229926]; RHOA (BioGRID) [PMID 31871319]; RHOG (BioGRID) [PMID 31871319]; RHOT2 (BioGRID) [PMID 32877691]; RMDN3 (BioGRID) [PMID 32877691]; RPAP2 (BioGRID) [PMID 17643375]; RPL15 (BioGRID) [PMID 33961781]; RYBP (IntAct) [PMID 34316702]; SEC62 (BioGRID) [PMID 33961781]; SEPTIN2 (BioGRID) [PMID 31536960]; SIDT2 (BioGRID) [PMID 33961781]; SLC25A46 (BioGRID) [PMID 32877691]; SMC1A (BioGRID) [PMID 22863883]; SPHK1 (IntAct) [PMID 25216046]; SUZ12 (BioGRID) [PMID 27634302]; THTPA (BioGRID) [PMID 26186194]; TOMM20 (IntAct/BioGRID) [PMID 29568061]; TOMM22 (IntAct/BioGRID) [PMID 29568061]; TRIM67 (BioGRID) [PMID 36215168]; TSEN34 (BioGRID) [PMID 22863883]; TUBA1A (BioGRID) [PMID 31536960].
ARMCX3 interacts with TUBA8 (BioGRID) [PMID 32296183]; UQCRC1 (BioGRID) [PMID 31536960]; UQCRC2 (BioGRID) [PMID 31536960]; UQCRH (BioGRID) [PMID 31536960]; VCP (BioGRID) [PMID 31536960]; VTN (IntAct/BioGRID) [PMID 28514442, 33961781]; VWA5A (IntAct/BioGRID) [PMID 28514442, 33961781]; ZMPSTE24 (BioGRID) [PMID 31536960]; ZRANB1 (BioGRID) [PMID 35944360].